Organism: Danio rerio
Source: Alliance of Genome Resources disease annotations
Evidence codes: IEA electronic annotation

Associated genes (1):
- ak9 (adenylate kinase 9): implicated via orthology, IEA based on AK9 (Hsa)

Disease: spermatogenic failure 89
A spermatogenic failure characterized by severely reduced progressive motility of sperm that has material basis in homozygous or compound heterozygous mutation in the AK9 gene on chromosome 6q21.
Identifier: DOID:0070588
Synonyms: SPGF89
Parent terms: is a autosomal recessive disease; is a spermatogenic failure
